GO term: positive regulation of selenocysteine incorporation
Species: Mus musculus
Database: Gene Ontology annotations
Description: Any process that activates or increases the frequency, rate or extent of selenocysteine incorporation.
Identifier: GO:1904571
Synonyms: up regulation of selenocysteine incorporation; up-regulation of selenocysteine incorporation; upregulation of selenocysteine incorporation
Parent terms: is a positive regulation of translational elongation; is a regulation of selenocysteine incorporation
Regulates: positively regulates selenocysteine incorporation
Aspect: biological process
Evidence codes: ISO sequence orthology

Genes annotated directly (1):
- Secisbp2 (SECIS binding protein 2): involved in, ISO
